Colon HTC-116 BTO:0001109 nuclear extract-1
Homo sapiens, Enrichr library ProteomicsDB 2020

Set type: proteins with high abundance in a cell line or tissue by mass spectrometry
Resource: https://www.proteomicsdb.org/

Genes (1579):
LENG8, CCDC117, WAC, MARVELD2, STEAP1, DDX31, MED18, INCENP, MBD1, SLC43A3, SMTN, MICAL3, SF3A3, NDUFAF4, CDC26, PTGES, NKTR, LZTS1, RACGAP1, EXO1, TSLIG1, SLC35A1, TSR1, PSPC1, BRD8,
PTCD1, RWDD4, EPN2, MYO1D, MSL1, LUC7L3, NDC80, AXIN1, RPF1, WWC1, RBM39, PLEKHM2, CENPU, SRFBP1, POLE4, DUSP11, PHF20L1, SFXN4, PANK3, SLC39A10, STRBP, BIRC5, INO80, ANKRD11, SFSWAP,
SVIL, SSR3, CKAP2, MYO5B, RAB6A, PIK3C2A, CAMSAP2, TTC9C, SLU7, RDH13, SPDL1, DGKZ, STAG1, DGCR8, DCUN1D5, UTP3, PRR11, CHPF2, COL14A1, TEP1, IWS1, ITPR3, NOC3L, TADA3, TMF1,
ZFC3H1, POLR3D, IRF2BP1, ATP6V0A1, SPOUT1, PFDN4, SCD5, ZBTB11, UTP20, PPP6R2, SEPTIN8, SKA3, TCERG1, SNRPB2, FNBP4, THOC7, BAZ2A, ZNF512, PRPF6, SF3B2, BCL9L, ING1, LZTS2, CCDC12, MED4,
NDUFB6, MTRR, SRSF3, HMMR, ZC3H13, MRPS10, NOL6, H1-0, KLF5, SPATA20, YKT6, PPIG, GRPEL2, YEATS4, PRDM15, IK, PPWD1, USF2, SUZ12, AGO2, EPC1, HTATSF1, PES1, POLR3B, SAP18,
ASH2L, MEAF6, STX8, TONSL, HDGFL2, TM9SF1, RAC3, FIGNL1, ZNF830, GTF2IRD1, BAK1, DSN1, MYO10, ZNF217, PRDM10, GPD2, SF3A1, CHST14, POLG2, RALGAPB, TRIM72, UBP1, TAF5, PRPF38B, GPRIN1,
PAF1, TRIM33, NOC2L, JCHAIN, BPNT2, TIMM22, XAB2, PHRF1, BRPF3, CMC2, TNRC6C, HCCS, PCF11, DLG3, NOL7, WAPL, WTAP, CUTC, RMDN3, RRAS2, PPP4R3B, SLC39A6, LIMA1, PKP2, HMGA2,
RECQL5, C1orf35, RBM8A, TSLIG2, BEND3, MGRN1, ABCD1, TOMM20, PDCD11, MAP7D1, CSTF2T, CALCOCO2, RUFY1, NAA20, NDEL1, MFSD6, UTP11, RAB38, BSPRY, GPN1, AARS2, DNAJC9, CLSPN, CHD7, STX3,
BCL7A, DNAJB12, SYMPK, POLR3F, NSA2, MALSU1, LSG1, UHRF2, KDM2A, DARS2, KRT13, NFXL1, CENPQ, TMC7, SENP3, RAD21, WBP4, ALAS1, EHMT2, BOD1L1, MLPH, MYO1B, CEP250, RBMS2, WDR55,
CLPX, HOMER3, HLTF, ARHGEF12, CHD8, XRCC4, SETD5, DDX52, CDC27, SNX18, CEP135, DHX29, PATJ, LSR, NR2C2, CLPB, CMTM4, KIF5B, RBM28, NUDT12, KRT1, KAT5, NOP58, MRPS26, SLMAP,
BRD7, HMGN2, DDX10, RBL1, DAB2IP, TWNK, KIF2C, POLR1C, ZC3H6, METTL2B, KHNYN, TUBGCP3, CEP350, PDAP1, QSER1, KIDINS220, SMARCC1, SMC1A, PDHX, METTL18, NAT10, PSMG4, NDUFA5, USP40, DTL,
GTF3C2, BMI1, SYNJ1, CHKA, PPP2R5C, COX11, THAP12, DHX38, ESF1, PALM, MRPL17, GMNN, MUL1, RBM26, CWF19L2, TSPYL2, PHF5A, PLXNA2, ARID4A, ESRP1, PELO, BAHD1, DNMBP, NFAT5, LIG4,
PRKAA1, SPATS2, KIN, MED22, CWC25, SNTB2, PPAN, LRIF1, MACO1, CAAP1, CABIN1, KAT2A, ATAD2B, CCDC59, DOCK9, CENATAC, VANGL1, DYNC1LI2, TSEN34, CTDSPL2, CUX1, ING4, CCDC47, TCF20, ATRIP,
OASL, SLC4A2, CDC42BPG, DOT1L, TSEN2, MRPL50, CSPP1, ZCCHC7, GTPBP4, CLPTM1L, SETD1A, OPTN, TMEM11, MFAP1, C18orf32, STARD13, AJUBA, CCNB2, TP53, GDF15, EFTUD2, MUS81, CCDC124, NUMA1, ZNF768,
C14orf119, AFG3L2, EXD2, AAAS, BAD, TDP2, ECSIT, LIME1, MTOR, L2HGDH, MOB4, CFDP1, TAF2, SF3B4, MRPS2, ATP6V0D1, CAMKK2, BAZ2B, TARDBP, RCOR3, CHTF18, MCM10, SMC3, DDX27, ATP5ME,
INTS12, KRT78, ACOT11, ZCCHC10, SMARCE1, RAD23A, LRRC42, THOC1, NCAPH2, SLC38A10, DPF2, SRSF11, MORC2, NOMO1, TOLLIP, ZBTB33, NCS1, MDC1, DHX33, BAP1, RBM45, GULP1, FAM120B, ADNP, RRS1,
ERICH1, SNRNP70, ORC1, DCD, CHAF1B, METTL9, SERF2, ABT1, RSBN1, NOM1, NOL10, PAM16, RBM34, FAM169A, CLK2, VPS11, SETD7, CWC22, KIF18A, RBM10, SNX3, PHB2, ARGLU1, SCOC, SPATS2L,
MAGI3, BYSL, CDC42EP4, RNF169, GFER, TGS1, GRB7, DDX47, ARID4B, RBM4B, SMARCD1, PKP4, TIMM10, URB1, RELL1, DHX35, RAB11FIP5, DNLZ, PTPMT1, CCDC137, ATAD5, CHERP, THOC5, JADE1, ZNF618,
STX10, SNX14, PALS1, LENG1, BCOR, TTF1, SMARCAD1, RAB11FIP3, ALKBH5, UQCC4, MAD2L2, ATF1, RMI1, CLASRP, NDUFS3, HM13, UXT, DNMT1, YTHDC1, WDR83, RTKN, TNFAIP2, UIMC1, TAF9, PPP1R35,
MRPL13, CASP2, TRIM41, STAM2, SMCHD1, STIM2, NDUFB10, SIN3B, SCYL2, INPP5A, SMARCA4, KANSL3, ERLEC1, PPHLN1, KPNA2, CDCA7, FCF1, MAP7, TMEM131, LDLR, ITSN2, SUN1, EP400, MCTS1, SENP6,
BCLAF1, OSBPL5, L3MBTL3, YME1L1, AKAP8, COPS7A, RBBP6, FGFR1OP2, PTPRS, RPUSD3, PAAF1, FOSL2, SRSF6, RANBP9, POC5, OCC1, ABCD3, CDC73, ITPKA, DDX51, SLC7A1, SSH1, ARHGAP26, HELZ, SHTN1,
ZGPAT, NDUFB5, SNW1, FAT1, CEP85, PRSS3, CYP4F22, LARP6, BCAS2, CHD6, FBL, DPH2, INTS6, CGN, FAAP100, C1GALT1, DHX15, ORC3, TOP2A, PHLDA2, CENPB, YLPM1, BMP2K, SKA1, YTHDC2,
NOP14, STRN, SPECC1, ARID1B, ATN1, CEP55, PPIL4, AKAP8L, R3HDM1, QKI, ATR, RFX5, CETN3, SLC19A1, GLCE, USP3, RMND1, MKI67, PHF3, CBX3, SMC5, ZNF280C, PIAS2, SURF1, SP3,
HEXIM1, CDC7, SRGAP1, SLC30A7, WFS1, USP54, ITGB8, ECT2, KIFBP, CROCC, SMNDC1, SRRM1, CDK5RAP2, RLF, DIDO1, NSMCE1, FOXJ3, TAF5L, NDUFV2, SH2D4A, CCDC9, FUBP1, SENP7, DLGAP5, NUP88,
GLE1, SEPTIN10, CDK13, MYO6, RPRD1B, CYB561, TAF3, BRCA2, NAA38, INTS10, PARD3, RPP38, NUP93, NDUFAF6, CHD2, CDC5L, CDC40, TMEM126B, AURKA, ATF7, NFYC, LAMC2, BBX, EIF4ENIF1, MYC,
WDR33, ERC1, RBM17, RCC1, MRPS24, ASH1L, MED12, DLG5, XRN2, ZC3H8, ZNF687, LRWD1, LMNB1, NDUFA8, TMPO, TIPIN, EVI5, PRIM2, CETN2, SRSF10, MND1, SMAD2, CPSF2, WDR62, MPHOSPH10,
DCAF13, NKIRAS1, ERCC6L, CHM, ARFIP2, DROSHA, SRBD1, RRP36, KIF22, RREB1, TRA2A, MPV17L2, THOC2, FOXRED1, PPP1R10, MYO5C, MAP2K7, TSSC4, CBX8, MNAT1, BUD13, NEIL2, NFS1, MAST2, BRMS1L,
TFPT, COX15, POF1B, TLK2, GABPA, TIMMDC1, FEM1B, TRMT5, HABP4, SMARCA1, NOL12, KDM4A, MRS2, GORAB, NRF1, XYLT2, FMR1, MYO5A, BIN3, TPX2, HASPIN, WDR70, ZNF609, SPTY2D1, WWP2,
POLR2H, SREK1IP1, DCUN1D3, JUN, SIPA1L1, KCTD3, KRT16, OCIAD1, TAX1BP1, DDX46, ODF2, SARNP, PLK1, NHSL1, RNF10, SACK1D, IMPACT, AFF4, RCL1, GTSF1, USP30, QRICH1, EXOSC7, KLHL7, ESRRA,
SLC27A1, SMG7, SETX, PUSL1, SACK1H, CCDC90B, GTPBP8, ORC6, GTF3C1, CENPF, SNAP47, CDKN1A, SMC6, WRN, LARP7, SLC4A1AP, RAI14, PLEKHA1, TRIM65, EPC2, TBL3, CCP110, PRNP, UQCRH, SETDB1,
BRCA1, TRMT61B, UFSP2, NOA1, PSMD9, POLR1G, FLG2, MIS18A, SURF2, ANTXR1, AMOTL2, CDK11B, DNAJB1, USP6NL, DNAJC17, ERCC3, XPNPEP3, KDM2B, WWP1, CLTA, GTF2A2, MED16, ARHGEF11, BLTP3A, SIPA1,
TFB2M, MAEA, TERF2IP, RNF40, TADA2B, PDXP, KIF4A, SCAI, FBXO28, DSG1, RRP9, TPCN1, NELFA, UBXN2A, GPATCH4, MGST2, STK25, ACYP1, PSMC3IP, ZC3H14, EGLN1, TIMM21, MRPS22, PHF12, ZHX3,
CENPK, TRIM27, SF3A2, CIT, CDCA8, IFT74, RPA2, COX20, LEMD2, PQBP1, TXNRD2, ANAPC1, NOTCH1, NIFK, NOTCH2, PLRG1, MED24, RGL2, KRT2, SYNE2, AKAP9, DNAJC10, ZMYM4, SAMD1, EMD,
LYAR, SEC62, MICALL2, ABHD12, KAT14, AKAP1, MRPL1, HIRIP3, CBFA2T2, RBM12B, TOP3A, CLK4, RBM19, POT1, RRP1, MTX3, SPCS3, PYCR2, MYO19, PLEC, ASPH, PLCD3, FOSL1, MRPL40, MARCKSL1,
CXXC1, WDR36, DDX28, ARHGAP29, ELMO3, TNFRSF10A, EBNA1BP2, SAPCD2, ATXN1L, EHMT1, PUS7L, SLC20A2, PBK, MTIF2, MLF2, DPCD, CCDC71L, BRIP1, CBFB, SRSF1, PTPN2, SYTL1, ACTR8, COIL, MBD3,
WHR1, SACS, GGNBP2, MRGBP, ZMAT2, REST, NSD2, DNAJC11, RBPMS, KIFC1, AP4M1, BLM, SMG6, CADM4, DNTTIP2, GPC1, TP53BP1, DMAP1, MRPS7, ZNF318, ABCB10, CHSY1, RABGAP1L, PWP2, AFM,
JMY, BRI3BP, SNAPC1, ADNP2, SMC4, NXF1, MOSPD1, HERC2, SFXN2, ELOVL1, ISY1, PTDSS2, SIPA1L3, GNL2, RXRA, ZBTB35, NOP16, KRR1, TAF6, TCF7L2, ADAT1, MGA, CAPRIN1, RRP1B, GIPC1,
QPCTL, SNRNP200, PPL, GPS2, RECQL4, FASTKD1, TMED1, MYSM1, ERF, PRR12, MFN2, DDX54, NFX1, SEC11A, NFATC2, NEURL4, GPRC5B, SPPL2A, PPP1R12C, MRPL37, KAT7, SCRIB, JADE2, RPS29, RBM25,
LTV1, CSTF3, CENPS, EGFL7, RTEL1, PTPN13, BCAR1, INO80C, SNRPD2, KIF15, HIP1R, TRRAP, VPS37A, RAD54B, TTC14, USP11, LRRC41, HCFC2, SUPT3H, NFATC1, SON, GTF2E1, TBX3, LLGL2, GALNS,
NLRX1, LETM1, BRPF1, PUM2, FRA10AC1, JADE3, CTTNBP2NL, CEACAM5, HP1BP3, SETD2, VIRMA, RICTOR, CSRP2, PRC1, GNL3, BCL2L1, SKIC8, EVPL, SCML2, TTC21B, RPUSD4, TAF4, TRNAU1AP, NCOA5, NUSAP1,
POP7, MRPL10, PHIP, SYNJ2, DSG2, PHB1, RAB4A, HAUS6, TPR, KDM1B, COL6A6, ARHGAP12, TPM2, UTP18, MTA1, SAP30BP, RANBP2, PDCD7, ZFAND6, LIN37, SELENON, CCNH, BAZ1B, TDP1, RBM6,
TRUB2, BAZ1A, SURF6, NUP98, SCD, INTS4, OFD1, RNF2, AATF, ARID2, ZNF644, DHX37, KIF20A, PHLDB2, NSD3, PARP2, CDK9, SORBS1, NSMCE2, SART1, SLTM, DOCK1, NUP50, LRP8, RALB,
SHANK2, NACC2, RPS28, MRRF, SUGP2, CEP112, SACK1B, ARHGAP5, IMP3, MBOAT2, RSF1, SREBF2, PAPOLG, POLE, SIRT3, RBMXL1, DHODH, YEATS2, MTX1, SRCAP, CEP128, HEATR1, KDSR, FAF2, NSD1,
TAF1, CASC3, TRA2B, JUNB, KHDRBS3, RPAP3, ING5, P3H3, DNAJB14, ELF2, TMEM41A, SLC35A2, BARD1, NDUFC2, PBX2, ERCC6, CEBPZ, GOLGA7, SETMAR, ZNF346, SPEN, PUF60, SIX4, VRK2, MORC3,
LAMB3, GOSR1, RBM27, EZH2, PALS2, RNF170, USP7, ADAM17, CAPN7, RCOR1, NUP107, WIZ, DNAJC19, TRNT1, ZNF451, TNRC18, POLR3C, DIP2A, NSL1, ATP5F1C, PHF2, KIF18B, BPTF, AURKB, SYNCRIP,
NDUFA2, METTL5, OMA1, DOCK6, NVL, KIF3A, ZC3H11A, NDUFAF3, RGS19, CWC15, PRR14L, SRRT, FSD1L, FRAS1, POLR1D, KIF20B, CDK12, CRNKL1, CCDC61, LYST, PIAS4, CBX1, GTF3C5, CASZ1, SMU1,
MED28, JUP, DNAJC21, UNC119B, ZNF638, SSH2, EPHB4, PCM1, SCO2, MPRIP, ACIN1, DPM3, DHX8, ESRP2, NIPBL, ORC5, GDAP1, GPAT3, DNAJA3, FOXK2, SPTBN2, NOLC1, SMARCC2, MAP4K3, ITGB1BP1,
SRSF9, OGFRL1, ZBTB40, PCNT, TNK1, POLR2A, COPZ1, PTP4A1, CHD4, MNX1, KIF23, MTFR1, KATNA1, FBXL12, PLEKHG3, ZNHIT6, TRERF1, FAM20B, GOLGB1, UBAC2, PHF19, LIG3, DOCK5, PRPF4, MRPS14,
DNAJC30, AUTS2, PALM2AKAP2, KIF1B, RINT1, MAFF, WDR75, THRAP3, MCRS1, PACSIN3, SPECC1L, NF2, RNPS1, ATP11A, PHF20, KRT75, POLR3G, LLGL1, ESCO2, TFIP11, VPS72, BAIAP2L1, SCFD1, MED14, HAUS1,
MAGEB2, OGT, SCAF11, ATXN2, PHLDA1, POGZ, VPS37B, SCAMP2, PTGFRN, BOP1, MAST4, CDCA2, AKAP12, ARHGAP11A, MED13L, KIAA0319L, EPS8, SEPTIN11, USP36, PARN, EPHA2, POLG, PNISR, EMSY, ABLIM1,
BRD1, PINX1, MARCHF5, HOMER1, PLEKHA5, NSUN5, MICAL2, GADD45GIP1, NFKBIE, NCOR2, EFR3A, LRRC8A, GNA11, ATP13A3, NOL8, HEBP1, AMBRA1, ZFP36L1, ZBTB7A, SRSF4, MAP3K7, FBXO11, TENT4B, MRFAP1, MRPL28,
POLR1F, KANSL1, PYROXD1, BRMS1, PNN, LEMD3, AHCTF1, MED23, USP8, DDX23, HARS2, SDAD1, WDR76, AREG, MLLT1, ARID1A, RAD50, UBTF, ATAD2, EMG1, EMC8, ZBTB2, CLDND1, PEAK1, SASS6,
HNRNPH3, SNRPA, TXLNG, CTU1, EXOG, KIF7, SMARCA5, KIAA1671, TRIM32, DNTTIP1, CBX4, KRT6A, PPP1R9B, KAZN, MET, LDLRAP1, EZR, RBMX2, EXT2, UHRF1, PHF23, AFG2B, JPH1, LATS1, CWC27,
RDX, CHD9, OCLN, RPA3, DSP, KCTD5, PDF, SP100, LSM14A, UBAP2, IMPDH1, ZNF592, RASAL2, ZFP91, PAXIP1, SEC22A, BUB3, UTP14A, ATF2, HNRNPR, DSCC1, AHDC1, MRPL24, LARP4, DDX5,
GEMIN8, UPF3B, NUFIP1, CIZ1, MAPRE3, RIF1, MCAT, TRIP12, MAD1L1, SPIN1, ZC3H18, GTSE1, ARHGAP39, LEO1, PTPN3, DHX16, LBR, TCF3, YY1, RAB35, MANSC1, ZFR, MPG, MIS18BP1, CIC,
FBLL1, XPC, DDX24, C1orf52, AFF1, GLYR1, RAD51AP1, ERLIN2, RAP2B, KCTD18, UTP6, METTL3, MARCHF7, NPAT, GHITM, MLYCD, ZNF462, HAUS3, EIF2AK3, SCAF8, PPP1R8, POMGNT1, NCOA4, INTS9, NKRF,
RNF20, TSPYL3, NFYB, PRKAR2A, GPATCH1, TPRN, RPRD2, POLR3A, GTF3C4, ZNF385A, SARS1, NSRP1, PDS5A, ZNF326, USE1, PBRM1, PRPF3, MASTL, LMNB2, NOP2, ARG1, ZC3H7B, TAF9B, PI4KA, RBM22,
RPL13, PHLDB1, NUMBL, ANKRD50, STEEP1, CENPC, PABPC4, GNL3L, LUZP1, CPT1A, ANAPC16, PPP3CA, DPYSL5, KIF14, PIBF1, MRPL43, PRKRIP1, SIRT6, TRIOBP, DSC1, RNMT, OSBPL3, KLC3, WRNIP1, TJP1,
RAVER2, PPP1R2, DHX40, BAIAP2, DNAJC16, RP9, TRPM4, MRPS25, SLC29A1, TOP1, RSL24D1, RSRC2, RFWD3, RFC1, TNRC6B, CHAF1A, RBM15, GPRC5C, JTB, UBE4B, ZMYND11, SLC16A3, LCLAT1, DONSON, BRIX1,
RXRB, NGDN, NUP188, ATRX, KDM6A, LMTK2, NACC1, DNAJA4, CEP170, JMJD6, FAM76B, PTK7, ARHGEF16, CANT1, THAP4, PKP3, RALBP1, CDCP1, ESPN, RRP12, TRMT6, DHX30, HIP1, ZBTB10, CPSF1,
DOCK7, MED17, TERF1, WDR46, IQGAP3, UXS1, GON4L, NUF2, RSRC1, HNRNPD, BRWD1, KAT6A, C1D, SIK2, ZNF292, PPIE, PSMC1, RBM5, GTF2H1, SLC12A7, CDCA5, PHF21A, NDUFB7, KRT10, POLR1E,
OTUD4, TICRR, MORF4L1, RFX1, ANAPC10, BRD2, MRPL46, SHCBP1, YTHDF1, POLR2K, PPM1D, CEP290, ERLIN1, DST, ZNF512B, KAT8, KRT23, GSE1, ANLN, WASF1, INPP1, ZNF185, PNPLA6, C5orf24, HMGN3,
NAA40, AQR, RUVBL2, FCER1G, PLGRKT, ARL6IP4, AKAP17A, MRPL39, TMEM141, ASB6, KDM5A, RAD18, NAB1, NEMF, SNIP1, FIBP, GOLM1, C19orf47, POLI, TMEM131L, ZFAND5, MAP7D3, CHMP4C, KRI1, MED13,
POLR2C, MPHOSPH6, PALLD, DKC1
